# GO0031589 cell substrate adhesion

Organism: Homo sapiens
Source: miEAA, miRWalk GO mature

microRNAs (10):
- hsa-miR-124-3p
- hsa-miR-221-3p
- hsa-miR-222-3p
- hsa-miR-24-3p
- hsa-miR-26b-5p
- hsa-miR-331-3p
- hsa-miR-375-3p
- hsa-miR-520h
- hsa-miR-615-3p
- hsa-miR-92a-3p
